Parablarinella griselda: curated Gene Ontology annotations
Source: UniProt-GOA
Evidence codes: ISS sequence or structural similarity

mitochondrial inner membrane (cellular component, GO:0005743)
- MT-CYB (Cytochrome b): located in, ISS
